# ribonuclease MRP complex

Organism: Xenopus tropicalis
Source: Gene Ontology annotations
Aspect: cellular component
Evidence codes: IBA biological aspect of ancestor; IEA electronic annotation

A ribonucleoprotein complex that contains an RNA molecule of the snoRNA family, and cleaves the rRNA precursor as part of rRNA transcript processing. It also has other roles: In S. cerevisiae it is involved in cell cycle-regulated degradation of daughter cell-specific mRNAs, while in mammalian cells it also enters the mitochondria and processes RNAs to create RNA primers for DNA replication.

Genes annotated directly (4):
- pop1 (POP1 homolog, ribonuclease P/MRP subunit): part of, IEA; IBA
- pop4 (POP4 homolog, ribonuclease P/MRP subunit): part of, IEA; IBA
- pop7 (POP7 homolog, ribonuclease P/MRP subunit): part of, IEA
- rpp38 (ribonuclease P/MRP 38kDa subunit): part of, IEA

Genes annotated directly: part of, IBA (4):
pop5 rpp25 rpp25l rpp40

Identifier: GO:0000172
Synonyms: ribonuclease mitochondrial RNA processing complex; RNase MRP complex
Parent terms: is a sno(s)RNA-containing ribonucleoprotein complex; is a endoribonuclease complex
